Phenotype: embryonic/larval Malpighian tubule Type II cell
Species: Drosophila melanogaster
Database: FlyBase phenotype annotations (phenotypic class, or the anatomical structure affected)
Description: Type II cell of the embryonic/larval Malpighian tubules. These cells show a cuboidal-shaped morphology.
Identifier: FBbt:00001907
Synonyms: larval Malpighian tubule stellate cell; larval Malpighian tubule Type II cell; larval SC
Parent terms: is a embryonic/larval specialized Malpighian tubule cell; is a Malpighian tubule Type II cell

Genes whose perturbation gives this phenotype (1):
- ecd (ecdysoneless): ecd<1> (heat sensitive) PMID:20209436; ecd<1> (heat sensitive) PMID:25476260
